# DOMIPHEN BROMIDE

Organism: Homo sapiens
Source: DGIdb

Targets (7):
- USP1 (ubiquitin specific peptidase 1): DTC
- ALDH1A1 (aldehyde dehydrogenase 1 family member A1): DTC
- ESR1 (estrogen receptor 1): DTC
- GBA1 (glucosylceramidase beta 1): DTC
- AR (androgen receptor): DTC
- KCNH2 (potassium voltage-gated channel subfamily H member 2): DTC
- RORC (RAR related orphan receptor C): DTC
